# negative regulation of transforming growth factor beta production

Organism: Sus scrofa
Source: Gene Ontology annotations
Aspect: biological process
Evidence codes: IEA electronic annotation

Any process that stops, prevents, or reduces the frequency, rate, or extent of production of transforming growth factor-beta.

Genes annotated directly (1):
- FN1 (fibronectin 1): involved in, IEA

Further genes annotated to more specific terms (5):
- TYROBP (transmembrane immune signaling adaptor TYROBP)
- GATA6 (GATA binding protein 6)
- FURIN (furin, paired basic amino acid cleaving enzyme)
- TSKU (tsukushi, small leucine rich proteoglycan)
- CD24

Identifier: GO:0071635
Synonyms: negative regulation of TGF-B production; negative regulation of TGF-beta production; negative regulation of TGFB production; negative regulation of TGFbeta production; negative regulation of transforming growth factor-beta production
Parent terms: is a negative regulation of cytokine production; is a regulation of transforming growth factor beta production
Regulates: negatively regulates transforming growth factor beta production
Child terms with annotated genes: negative regulation of transforming growth factor beta1 production (4); negative regulation of transforming growth factor beta2 production (1); negative regulation of transforming growth factor beta3 production (1)
